# kinetic

Organism: Homo sapiens
Source: Harmonizome dataset GeneRIF Biological Term Annotations
Set type: biological term
Association: gene-biological term associations from literature-supported statements describing functions of genes
Measurement: association by literature curation

Genes (301):
PYCR1, MGST2, GBP1, VIM, VWF, CDK2, VWA2, IDO2, CBS, MYO6, TNC, ABCG2, CTPS2, FCGR3A, POLB, MYC, SGK1, CLU, OGG1, OGA, HGSNAT, CYP19A1, CXADR, F9, CIITA,
POR, GABRG2, SLC6A4, PRDX5, F2, PDE8A, CSTB, GSTA1, EIF4G1, TPH2, UGT2B7, PCYOX1, POLN, ICAM1, MAPT, NAA50, MAOB, UGDH, HSD3B2, APRT, IL1B, HTL, FGFR1, TTR, GSTZ1,
TNKS2, EGFR, PDIA3, ATP2C1, GLYAT, ARX, KCNA3, CARM1, FBN1, ATP2C2, CHUK, HTT, CCNA2, PAPSS1, GALNT1, VKORC1, LILRB1, CTSD, MET, ENGASE, ATP2A2, ACE, NOS3, UGT1A9, QPCT,
RPE65, WRN, NUP98, CSK, HIF1A, PEPD, ALDH2, ADA, CYGB, GABRA4, GLS2, PPM1A, CBR1, SLC25A4, UGT2B15, ATIC, CTSH, EGF, THRB, NFATC2, MYO5A, TGM2, AURKB, MYO1E, GCH1,
HSPG2, ALCAM, PADI2, UGT1A10, UGT1A6, IDI2, PRIMPOL, RHO, TERF1, VHL, PDE7A, PYCARD, IDE, PLG, SLC25A20, SULT2A1, PKLR, ELAC2, LIG1, TTN, SLC9A8, NOTUM, TPH1, CPOX, ME1,
HPRT1, MUC1, ADH4, ATF2, IKBKB, FGA, PGK1, PTPN11, TK2, GCKR, DDX54, PRDX3, COX4I1, RDH14, PAK2, IRAK4, PIN1, TF, PNLIPRP2, ISG15, GOSR2, TIGAR, CHRNA7, RB1, QTRT1,
SLBP, CRAT, CHKB, SLC1A1, MAPK9, CCNA1, LPA, BRCA1, GALK2, GAPDHS, SLC5A1, BACE1, SLC4A1, HRAS, POLL, IAPP, KLK1, MYO5C, RIPK2, EIF4E, CYP1A2, GRIA4, MYH14, MAPKAPK2, INPP5D,
GLRA1, HPCAL1, CRYGD, F10, SOD2, PCNA, PRRX2, SLC47A2, GRIA3, ETFDH, SCN9A, SLC23A2, TYMS, SLC5A3, TOP1MT, PRODH, SOD1, ABCB1, AKR1C2, AK4, TOP1, CYP3A4, HSD3B1, MSH6, NADK,
ME2, TNNC1, MSH2, TPST1, NFAT5, IL1RN, MYH7, SERPINA10, BST1, CTPS1, PROZ, ENPP2, ATP2A1, GCK, SERPINA1, SLC29A4, CYP2A6, ALOX12, CFTR, SLC13A3, ATOX1, DHFR, PTPN6, QPRT, NUP62,
TPO, SULT1A3, ADSS2, INPPL1, TPI1, CALR, ADRB2, ALDH3A1, DUT, ITGAM, BCHE, HSPA9, ITGB2, PLN, NUP153, KPNB1, APOC1, PRMT3, ACAT1, ADH5, XRCC1, HGF, ROCK2, APEX1, SLC24A2,
OGT, IFNG, NOXA1, MAPK8, CTSK, UGT1A4, APP, DLD, SLC15A1, ALPL, F13A1, MYH10, VSNL1, KAT2B, IL2, PTGDS, ARF1, AKR1A1, SI, IDO1, MIR16-1, ALOX15, POLM, CKB, SIRT1,
DYNLL2, CKM, ATP7B, SLC47A1, CYP2E1, KCNH2, ADAMTS13, TPST2, GP1BA, AKT2, TP53, PYGM, GRM5, AKR1D1, DYNLL1, IDH1, CHKA, KCNQ1, SLC2A1, PSEN1, MTRR, GABRB3, CREBBP, EGLN1, SRY,
SNRPA
